microRNA: gga-miR-12277-3p
Species: Gallus gallus
Database: miRDB v6.0
Method: targets predicted by MirTarget, scored from 50 to 100; a score above 80 is most likely real

Predicted targets, score 80 to 90 (35):
- GMIP (GEM interacting protein)
- NUTF2 (nuclear transport factor 2)
- RPS12 (ribosomal protein S12)
- ZMIZ1 (zinc finger MIZ-type containing 1)
- GPR27 (G protein-coupled receptor 27)
- PFKP (phosphofructokinase, platelet)
- PDX1 (pancreatic and duodenal homeobox 1)
- CRB2 (crumbs 2, cell polarity complex component)
- PTPRA (protein tyrosine phosphatase, receptor type A)
- BPIFB3L (BPI fold containing family B member 3 like)
- FAM117B (family with sequence similarity 117 member B)
- AHCYL2 (adenosylhomocysteinase like 2)
- LOC101748353 (uncharacterized LOC101748353)
- MPV17L2 (MPV17 mitochondrial inner membrane protein like 2)
- UBFD1 (ubiquitin family domain containing 1)
- RNASEH2B (ribonuclease H2 subunit B)
- P4HB (prolyl 4-hydroxylase subunit beta)
- NUAK1 (NUAK family kinase 1)
- BAZ2B (bromodomain adjacent to zinc finger domain 2B)
- LOC107055396 (WAS/WASL-interacting protein family member 3-like)
- CNTD1 (cyclin N-terminal domain containing 1)
- TBC1D5 (TBC1 domain family member 5)
- RHBDL3 (rhomboid like 3)
- LSM12 (LSM12 homolog)
- MOB3B (MOB kinase activator 3B)
- BF1 (major histocompatibility complex B, class I heavy chain BF1)
- ELFN1 (extracellular leucine rich repeat and fibronectin type III domain containing 1)
- ATP8B3 (ATPase phospholipid transporting 8B3)
- MAST3 (microtubule associated serine/threonine kinase 3)
- AvBD10 (avian beta-defensin 10)
- ASIC1 (acid sensing ion channel subunit 1)
- CDYL (chromodomain Y-like)
- SUMF1 (sulfatase modifying factor 1)
- GRIA2 (glutamate ionotropic receptor AMPA type subunit 2)
- DACH1 (dachshund family transcription factor 1)

Predicted targets, score 90 to 100 (8):
- ANKRD40 (ankyrin repeat domain 40)
- ARID1B (AT-rich interaction domain 1B)
- DPP9 (dipeptidyl peptidase 9)
- GPD2 (glycerol-3-phosphate dehydrogenase 2)
- MBNL2 (muscleblind like splicing regulator 2)
- NKX3-1 (NK3 homeobox 1)
- RHAG (Rh associated glycoprotein)
- USE1 (unconventional SNARE in the ER 1)

Transcript models since retired from RefSeq, score 80 or more (39):
- XM_015274407
- XM_015274385
- XM_015281565
- XM_015300150
- XM_015281742
- XM_015274891
- XM_015274425
- XM_015285084
- XM_004949588
- XM_015288290
- XM_015299628
- XM_015274443
- XM_015274392
- XM_015274431
- XM_015274440
- XM_015301341
- XM_015281564
- XM_015273923
- XM_015289832
- XM_015286890
- XM_015280718
- XM_015276006
- XM_015274411
- XM_015274382
- XM_004950820
- XM_015301342
- XM_015275228
- XM_015274436
- XM_015274396
- XM_015279491
- XM_015289492
- XM_015300200
- XM_004939667
- XM_417330
- XM_015281563
- XM_015288288
- XM_015275702
- XM_015274401
- XM_004944714
